microRNA set: response to bacterium
Species: Homo sapiens
Database: miEAA, miRPathDB GO Biological process mature

microRNAs (15):
hsa-miR-451a, hsa-miR-138-5p, hsa-miR-21-5p, hsa-miR-155-5p, hsa-miR-34a-5p, hsa-miR-26a-5p, hsa-miR-223-3p, hsa-miR-146b-5p, hsa-miR-29a-3p, hsa-miR-153-3p, hsa-miR-143-3p, hsa-miR-1471, hsa-miR-126-3p, hsa-miR-33a-5p, hsa-miR-146a-5p
